EBF2 (EBF transcription factor 2)
Homo sapiens, DoRothEA, low-confidence levels D and E

Confidence scale: A (highest, curated) to E (lowest, predicted from motifs or co-expression)

Confidence E, positive mode of regulation (527):
PARVA, STARD8, ADAMTSL3, ITIH5, FGF7, ARHGAP31, SPTBN1, TIMP2, BICC1, TCF4, DPY19L2, HEYL, IGFBP7, MEOX2, GNG11, RBPMS2, GLP2R, GAS1, ZBTB47, PHYHIP, PDE3A, SCN3A, NEXN, SVEP1, PICALM,
FAM180B, NOVA1, BHLHE22, SHC4, TWIST2, SCN4B, MARCHF2, SLIT2, AKAP12, IGFBP5, DZIP1, PTPRQ, OLFML1, ACKR1, ADAMTS5, CLMP, HSPG2, DPYSL3, DSEL, ADCYAP1R1, SOX8, LRP1, RNF150, CLEC14A, NEGR1,
FKBP10, ANGPT1, TPM1, CADM3, EBF1, FEZ1, NRN1, FKBP7, PARM1, ANGPTL7, PCDHB3, DMD, CAVIN2, ICAM2, PROCR, TAGLN, CBLN4, LDLRAD2, COL6A1, FHL1, EYA4, KCND2, MSX1, ENPP4, FIBIN,
COBLL1, SPARCL1, PDGFRB, GPC6, PHLDB1, CNRIP1, CDO1, PLS3, PLN, GRK5, F8, COLGALT2, FSTL1, ANGPTL5, CILP, NFIB, CPE, ZEB1, SULF1, STEAP4, ADCY5, MPZ, SPRY2, TBX15, KLHL13,
ECM2, CAMK2A, GJC1, OR51E1, DCLK3, CDH5, STXBP6, SOBP, PLA2G5, MAP7D3, LRRN4CL, CCDC80, MAP1LC3C, GFPT2, ATP1A2, TUBB4A, DLC1, SLITRK2, ABCA8, ABLIM3, NIBAN1, PDE1A, CAVIN1, TMEM150C, ARHGEF10,
KCNJ8, GRIK3, SLC22A3, MRGPRF, COL5A2, NPR1, SHE, TNNT3, TNS2, TTC7B, MEF2C, PEAR1, ADGRF5, ATP10A, DNM3, SBSPON, PI16, CAV2, LIMA1, AVPR1A, RGMA, MAP3K9, LHFPL6, LAMC1, EPAS1,
NR2F2, DGKG, CNTFR, ZFHX4, CRYAB, GLI3, ARHGAP29, NES, FADS3, EBF3, TGFB1I1, KCTD12, COL25A1, MAP1B, PELI2, TRPV2, ASPA, FGF10, NTM, ROBO4, SLC8A1, ADAMTS12, MEDAG, MMRN1, RGS6,
MMRN2, FZD4, SHISA6, C14orf180, RSPO3, B3GNT2, CD300LG, VIM, HMCN2, OR51E2, PECAM1, AP1S2, BMP5, EFEMP2, AQP1, REM1, PCSK5, PDE9A, ABCC9, EML1, EMCN, COLEC12, ITM2A, ADGRA2, ADRA2B,
PCDHB16, SPSB4, MRAS, EDNRB, MGP, LPL, WTIP, CD248, KLHL4, RYR3, FLRT2, ADAM33, ISM1, FBLN2, VIT, LGI2, CTSO, OLFML2B, SORCS2, ADRA1D, SCN7A, EHD2, ARHGAP20, PLA2G2A, ANO3,
EPS8, ALX4, NT5E, FAM124A, HSPA12A, ANK2, RASGRF2, ADAMTS3, GAS7, OSR1, ADGRD1, RBMS3, SPOCK1, GLIPR2, CACNA1C, MEOX1, RCAN2, COL14A1, PLAT, GUCY1A2, TNFRSF8, EMP1, HCN1, PLCB1, ADGRL4,
IGFBP6, TCF7L1, L1CAM, ENPEP, NMNAT2, FBXL7, CFD, ERG, AOX1, PDGFB, CLEC3B, PCOLCE2, PTGFR, CLSTN2, SLC2A4, TIMP3, TRABD2B, CASQ2, RASSF8, ABI3BP, PLAC9, LDB3, GREB1, CXCL12, RERG,
OMD, AFAP1L2, FRMD3, SERTM1, VGLL3, MMP16, SEPTIN4, HSPB6, FGL2, SIX1, PREX2, PLEKHA2, FRMD6, NKAIN2, SYNPO2, GPC3, NFIA, B4GALNT1, THSD7B, PLCB4, BCHE, RFTN1, ZEB2, PTGDS, ADGRB3,
SLC7A2, SV2B, CXCL14, TSPAN7, FIGN, TRAF5, FLNA, NGF, C1QTNF1, C16orf89, SFRP2, COCH, PLAAT5, PTGIS, TGFB2, MAPK8IP1, XPNPEP2, EMX2, COL5A3, C6orf132, OSR2, SNCG, ABHD17C, IRAG1, NRP1,
AGMO, DCN, DCLK1, SLC35F1, LRRC4C, PODN, SPARC, TSHZ2, JCAD, MSRB3, QKI, SLCO1C1, GAP43, SRPX, TENM3, BOC, PCDH9, EPHA3, APOD, SEMA3G, TTYH1, CSPG4, PLAAT3, COL12A1, GATA6,
PRKG1, RERGL, RELN, GHR, GSN, EYA2, SMIM10, AFAP1L1, PLP1, WASF3, HSPB7, ELOVL2, FERMT2, SDC2, ADAMTS1, CPXM2, TINAGL1, OGN, ALDH1A2, LRRC32, CDK14, TSHZ3, MFAP5, ZNF423, ENTPD3,
PLSCR4, THBS4, DENND2A, PTPN5, ANGPTL1, SSC5D, TGFBR2, SFRP1, DPYSL2, NCAM2, GUCY1B1, HTRA1, PDE5A, RECK, CSRP1, TEK, ADCY1, C6, MYCT1, FOXF2, POPDC1, ITGA7, NTRK2, CDH19, CD93,
BNC2, GYPC, ADAMTS15, PRDM6, PLPP3, COX7A1, FGF2, NAP1L5, NAV3, NTRK3, PTPRB, SGCE, FOXD1, ARHGAP15, CAV1, VSTM4, GLDN, WNT11, DMRT3, CDH6, TBX18, FBN1, CSGALNACT1, CD36, DPT,
BMPER, SYT11, PRRX1, SMOC1, APBB2, GNG2, FABP4, JPH2, SRL, C3orf70, ANKRD29, OLFM1, PCDHGA2, LMOD1, ACKR3, ARHGAP6, TNMD, TTLL7, KCNAB1, FGF18, PALMD, GPR173, PDE1C, AXL, SLC1A7,
ARHGDIB, PYGM, S1PR3, BHMT2, MCAM, DNAJB5, GJA4, PMP22, LAMA4, LIMS2, PRPH, SMOC2, NCALD, PDGFRL, FSTL3, HIC1, GUCY1A1, PDZRN4, MYOC, IGF2, CACNA1A, SCARA5, MAP1A, CD34, FN1,
COX4I2, AGTR1, TPM2, SFRP4, CHRDL1, KANK3, INMT, TSPAN18, LMTK1, FGF1, RUNX1T1, APOLD1, TMEM88, PRIMA1, LGI4, CORO2B, MN1, DDR2, COL8A1, GASK1A, SLC17A7, FXYD6, SLIT3, NID2, FAM162B,
POGLUT3, SCN9A, TMEM252, IL17D, AOC3, ZCCHC24, RXRG, C7, SCRG1, NGFR, C3, PRDM16, PCP4, CEP112, DGKB, LRRC49, ZFPM2, FHL5, NOX4, CALD1, POSTN, NPY5R, FGFR1, RGS5, WT1,
EPB41L2, SHISA3
